Organism: Homo sapiens
Source: ChIP-Atlas target genes
Method: ChIP-seq peaks within 5 kb of the transcription start site, averaged over public experiments; at most 1,000 genes are listed

Genes ranked by mean peak score (1000):
GTPBP6, LOC102724652, CRYAA, MTRNR2L1, COL23A1, BRWD1, GBA1, STAT6, DUX4, FRG2C, CNOT3, CASC3, KDM5C, POLR2J3, ZNF829, ZNF568, CCDC200, KCNMA1, MTF2, TMEM247, PAXBP1, EPB41, STX16, ARFGEF2, DISC1,
AJUBA, LIG3, NDUFS7, COL6A1, SMG7, RUNX1, CAMKK1, FCMR, LRP6, GPR137, TES, ITGB3BP, HOXB13, EFCAB7, TSHZ2, ERAP1, ARID3B, NME1-NME2, NME1, TRAF3IP2, ZNF233, AGTPBP1, USP17L22, USP17L20, RSPH4A,
PAFAH2, FRG2, PRKAR1A, TMEM259, CNN2, ZNF335, NDUFS3, KBTBD4, NOP16, HIGD2A, ZCCHC24, MRPS31, SPRING1, SLC35E2B, RNFT2, SLC24A1, INTS14, LYPD5, ANP32E, GTF2H4, ECE1, DRG2, SMG8, HEXA, RBL1,
CAMK2N1, ZNF529, ZNF382, TRMO, SYBU, ZNF566, TLCD5, NPDC1, ENTPD2, WNT7B, RBBP5, SF3A3, H4C15, H4C14, PTPRU, WASF2, NUF2, LINGO1, DSTYK, SRCAP, LOC730183, GABPB2, HEXIM1, PROX1, LGR6,
ZNF571, ZNF540, SPAAR, LIMK1, ZNF790, RABGAP1L, KDM3A, LAMP1, MED23, HNRNPH2, WDR74, SFSWAP, SYNCRIP, SPAG4, ATF6, SIM2, ZNF260, TMEM248, SOX8, LMF1, CYP4F11, SUPT7L, SLC4A1AP, FRA10AC1, MRPL39,
KCNAB3, CNTROB, LSR, STAT3, DPP9, PLEC, PARP10, ITPKC, COQ8B, ATAD2, CHEK1, ARHGEF1, TMEM242, SIRT4, CZIB, CFAP298-TCP10L, CFAP298, BAG6, APOM, ZNF292, TEX19, DDX3X, GPR84, BICC1, ZNF773,
SPACA6, GMNN, RPL27, SPOP, TXN2, SRFBP1, ZNF383, CCDC174, DCAF10, CHD4, KCTD9, CDCA2, ZMPSTE24, WASHC2A, TTC1, EXOC3L4, UBE2I, COQ3, CREM, MAP4, COMMD4, AP3S2, RPL37, HIRIP3, ARHGAP28,
TRIP4, OBSL1, IPO4, INHA, ZNF302, BMS1, MCOLN1, SPSB1, PKM, ERVH48-1, BCL10, SMN2, SMN1, LY6K, CDON, KDM6B, MAN2C1, ARNT, SCN1B, IL17F, STAT2, OPRL1, APOF, RBM42, NDUFA2,
IK, CCDC97, TMEM98, ZZEF1, CYB5D2, ATXN7L2, ZNF850, PLEKHG2, RPS26, USPL1, RAB7B, HMGB1, CLTC, GTF3C5, PLA2G6, OTULINL, CIC, SPATA25, NEURL2, CTSA, ODAD2, WDR11, PPP5D1P, LRFN3, CALM3,
RPS7, DYRK1B, RTTN, PAIP2, GTF2H2C_2, GTF2H2C, GAGE12G, GAGE12D, TMEM205, RAB3D, NOTCH2NLA, FSCN2, CCDC159, RPS4X, KMT2D, POLG, TNFSF9, JUN, UBC, SOD2, LNPEP, USP9X, TGFB3, PLK5, IFT43,
RAD52, CCAR2, C8orf58, TSFM, TMED1, B3GALNT2, RBFOX2, PFDN4, ZC3H6, MICALL1, EIF2D, EIF1AD, BANF1, GAGE12J, TACO1, LHB, CGB3, ZFP30, ZNF527, IFNAR1, H4C8, NRL, NOTCH2NLC, FAM107B, DNAJC14,
DCAF11, ZNF391, GTF2H2, ADARB1, ZNF839, PCID2, H2BC26, H2AC25, CUL4A, CCNI, RPL26L1, PCBP2, LBX1, WHR1, SSBP2, NCOA5, DXO, ADPGK, TMEM222, PAF1, TFDP1, SPEF2, SELENOH, DCP1B, ETS2,
NFKBIL1, MUC1, ATP6V1G2, ZKSCAN2, PSMD9, HPD, ZNF227, SAMD4B, KCTD15, NOL12, NUP155, MRPL38, CCDC59, ZNF345, C3, RPS29, KLHL32, PCBP3, UPK3BL1, SMAP2, SEMA6D, NTN1, CDC14A, BORCS7, SPRED1,
PEX3, NOL8, DMAP1, CENPP, CAPNS1, ADAT2, PHLDB2, DNAH2, TCF3, SMARCD2, LTN1, ZBTB45, TMBIM4, IQCH, AURKAIP1, AAGAB, RRP15, PSD, FBXL15, POLR2B, NOA1, KLF1, GCDH, RMND1, MRPL55,
C2CD5, DCPH1, PCNX2, ZC3HAV1, AARS2, STX18, DLX4, VANGL1, KDM5A, CCDC77, TTI2, MAN2B2, ILF3, MDM4, SMC1A, RIBC1, GNB2, RASGRF1, TRDMT1, SEZ6L2, ASPHD1, SPDYE14, SPDYE10, NIM1K, CA11,
LKAAEAR1, ADAMTS10, KCNAB2, UBE2L3, SLC2A12, AP1G1, USP35, KCTD21, CDC42EP4, TOB2, PRSS8, MVK, SSBP1, ZFP36, MTMR12, ZNF358, WDR36, RNF43, DHX40, BRPF1, RALGDS, PRMT2, PEAK1, HMG20A, DHDDS,
PROZ, GFRA1, CHUK, RASA3, ZNF593, POLR3B, PCNA, C1orf232, SLC22A7, RP1L1, NSA2, IGSF21, GFM2, GHR, FBXW4, SPTSSA, ASGR2, SGCA, ADAM15, HARS2, HARS1, RORC, ITFG2, HLA-DQA1, C2CD4D,
ABR, USP15, SEMA6A, PCSK1N, GOLIM4, CENPB, CDC25B, TRMT1, TOMM22, NACC1, GSTA4, COQ7, ZNF181, TRAPPC9, STC2, FKBP5, C2CD2, HEMK1, CCDC88A, C3orf18, PIK3R3, FBXO22, TENT5C, SLC25A6, RSPH3,
OLIG2, NAGK, MDGA1, KSR2, CPPED1, BRD7, ALG10B, TTC9B, KDSR, CFAP43, BHLHE40, ERBB3, OTUB2, NTN5, GPRC5C, ETV4, PTP4A2, GAGE7, GAGE6, GAGE5, GAGE4, GAGE12I, GAGE12F, GAGE12E, GAGE12C,
GAGE12B, CT45A9, CT45A8, CT45A2, ARHGEF5, TGIF1, STXBP3, CYB5R4, ACTN2, ACAT2, ZNF565, ZNF146, UBE2Q1, SLC25A53, PRRT4, LZTR1, HDDC2, FAM20C, DDAH1, CCN1, PKNOX1, GABARAPL1, CNPY3, AUNIP, TMCC2,
TGM2, OTUD7B, GNAL, TDRKH, MRGPRG, HAGH, FAHD1, C15orf61, ARPC1B, TRAF4, MEX3B, FRAT1, FEM1B, IRX3, IGDCC4, BRMS1L, VPS45, TXLNB, GPR85, CCDC187, WBP4, UBB, PPP6R1, ELF1, PRPF40A,
KCNH4, HCRT, DLAT, ARL6IP6, TOMM40, FAM168A, ERICH6, ZNF408, PPARGC1A, MRPL44, MRM3, HIC1, GLOD4, CACNB4, ARHGAP1, XPNPEP3, TEX46, ST13, PDE4A, PAM, OR5K2, NOG, NECTIN2, KDM1A, CTNNB1,
USP45, THAP10, MRPL45, LRRC49, ITSN1, EPB41L1, CRYZL1, SDHB, NRSN2, INO80C, ARSA, ZNF793, STK40, RASA4B, NOTCH2, KCNH2, CACNB3, BTN3A2, ADAR, XPO5, POLH, IGF2BP3, ADGRG1, CDH24, B4GALT3,
SH3BP4, RNF207, NR2F1, HPS5, GTF2H1, BACH1, GOSR2, EBF1, CSTF2T, ALKBH3, ZNF638, TAF12, PGRMC1, NME2, MYO3A, GOSR1, CACYBP, TRUB2, GRIN3B, COQ4, UBE3B, DHRS4, CRIP3, USP49, UBE2B,
SUV39H2, HEXIM2, FZD8, DRC8, DLGAP3, CDKL3, CATSPERG, ZNF608, SLC22A4, PHF23, GABARAP, AURKB, ZNF576, SMARCC2, PNP, MARK1, KAT6A, IRGQ, GTF2H3, EIF2B1, CCDC107, CADM4, UBE2QL1, TFCP2, SLC6A6,
SKAP2, RCAN1, NFYC, HDAC1, ECH1, DCT, ATAD3A, STXBP5L, PPARGC1B, NDUFAF1, IRF2BP2, HSPE1-MOB4, HSPE1, HSPD1, SYT14, MTCL2, AVPR2, CLASP2, CEP192, TNPO3, SMURF1, SLC16A5, PYCR2, HES1, RWDD1,
RPLP0, HOXC6, HOXC5, AHNAK2, TMEM107, RPS14, RAB11B, PARP8, NUDT13, MTIF2, MBD4, IFT122, HCFC2, GLT8D2, CBR3, SLC9D1, SNRPD3, SNRNP35, SLC25A23, SERPINA12, IDS, GUCD1, DNAJB12, DCUN1D2, CREBL2,
CRB3, CHRNA7, CD300A, ARHGAP5, ZNF71, SQSTM1, PIGO, FOXK1, DNAJC25-GNG10, DNAJC25, ZNF45, WDR55, PWWP2B, HEMK2, EXO1, DDX41, DDX1, COX16, CDC6, ARL15, TFPT, RCN1, PRPF31, MRPL27, MED14,
MAGOHB, FBN2, EXOC2, EME1, TWNK, POLR2J2, PMS1, ORMDL1, NCAM1, MRPL43, HIPK1, CCNL1, ASH1L, UCHL5, UBE2D3, RO60, RFX1, PMVK, NKD2, NCOA7, KRABD3, HSD17B4, DPP8, CREB5, RPS12,
INTS12, GSTCD, GPKOW, CSTF1, BBC3, AURKA, TMEM177, STX4, SELL, PEMT, GID4, C1QTNF8, B4GALT7, ATPAF2, ABCB10, TMEM79, SMG5, PPP1R15A, PLEKHA4, MARCHF9, HNRNPA1L2, GLIPR1L1, DMKN, CDK4, CAPS2,
TOR1AIP2, TOR1AIP1, SKIDA1, NDUFV3, MAPK1IP1L, DCAF1, CABIN1, VPS13B, STMN3, RTEL1, REXO4, HNRNPUL1, ELP5, CTDNEP1, COMMD2, CDK5RAP1, CALML5, CALM2, ADAMTS13, TTLL1, SNAPC5, SLC25A16, PRC1, PPP4R3A, OLFM1,
NOTCH1, NIPA2, H4C3, H1-6, ZYG11B, ZNF3, SLC22A12, RNF40, PSMD8, METTL1, MBTPS2, MAPK8IP3, KCNK15, EEF1AKMT3, CYP27B1, CFAP119, ARPC1A, ZNF594, ZNF513, TSC22D3, RPS19, NCBP2L, AXDND1, ADGRL1, YBX3,
UBOX5, TMED2, JPH2, GARS1, FASTKD5, EXOSC8, CDKN1A, ALG5, ZSCAN22, WDR87, ST3GAL4, SOCS5, SIPA1L3, LOC112694756, FTCD-AS1, FANCD2, CPN2, ARHGEF6, AP2S1, SH2B1, SCAF11, EDC3, DTX4, DAGLB, KICS2,
WTAP, TRIAP1, TMEM101, RPL7A, RAB5A, MED22, MAP3K7CL, FOXL1, EFHB, DUS3L, CCT8, ARK2N, TRAF6, RRN3, RNF19B, RAG1, PKIG, OSGEP, MTBP, MRPL13, MPI, HMGA2, DUSP14, DPF1, BUB1B,
APEX1, RTL8B, HINT3, ZNF420, TTLL4, LARP1, AGRN, MYH7B, KBTBD7, GSS, CDC37, SNRPE, SECISBP2L, PIH1D2, NKAPD1, CMBL, CFAP20, ZCCHC4, RPS15A, NFATC2IP, HOXD3, BLOC1S5, ATG5, ZBTB49, UCHL1,
SLC36A1, RPL29, PIP5KL1, NOTCH2NLB, LYAR, LAMTOR5, EIF4B, ANKRD36, SYS1, RNPS1, PAK1IP1, LOC100130520, CD300H, C6orf52, ZSCAN25, ZNF226, PRSS23, PPY, PHLDB3, HBP1, ZBTB9, USE1, TUBE1, RBSN, PPP6R3,
PIMREG, MRPS33, FAM229B, ARIH1, WDR70, WDR26, TOX4, RAB2B, LRRC59, KASH5, ESPNL, CTR9, NUP133, LUC7L2, KMT2E, GPSM3, POFUT4, FMC1-LUC7L2, FMC1, CELA2A, ZNF284, WDR4, TM9SF4, TIPIN, TATDN3,
SCYL3, RASGRF2, NSL1, MYL6, MESD, KAT5, IST1, HERC5, PIGQ, NR4A3, NHLRC4, MRPL21, MED4, IGHMBP2, BLOC1S6, ZFP37, VTA1, SURF6, SURF4, NMBR, NFIC, CALM1, BCAR3, SPAG9, HOMER1,
HAUS5, EMX2, ZNF223, NUDT15, GABPB1, EPHX4, ATP12A, TMPRSS6, SCAND1, RPS3A, PLXNB1, NDUFB1, MDN1, EIF2S3, CPSF2, C10orf143, YTHDC2, VWA7, SYN2, ELAVL3, CWC25, ARF6, USP32, RIMS2, GHITM,
CASQ1, ALDOA, PFAS, ZNF488, UGP2, RHEBL1, NAGPA, GOLGA6L4, STRBP, HSPA6, CDH22, USP36, TXNRD1, ZBTB40, TBC1D15, SDR39U1, DHPS, DDX59, TCFL5, SERTAD3, RASD2, FAM174C, EXD1, CNOT6, CHP1

Factor: ZSCAN23 (zinc finger and SCAN domain containing 23)
